Organism: Homo sapiens
Source: miEAA, GO Annotations indirect mature

microRNAs (182):
hsa-miR-326, hsa-miR-6744-5p, hsa-miR-6072, hsa-miR-450a-2-3p, hsa-miR-4728-5p, hsa-miR-101-3p, hsa-miR-4646-5p, hsa-miR-18a-3p, hsa-miR-3689d, hsa-miR-548ah-3p, hsa-miR-6883-5p, hsa-miR-302a-5p, hsa-miR-6810-5p, hsa-miR-2110, hsa-miR-4533, hsa-miR-1200, hsa-miR-4314, hsa-miR-302d-5p, hsa-miR-106a-5p, hsa-miR-146b-3p, hsa-miR-222-3p, hsa-miR-1250-3p, hsa-miR-548v, hsa-miR-3202, hsa-miR-216b-3p,
hsa-miR-6782-3p, hsa-miR-128-3p, hsa-miR-518c-5p, hsa-miR-548l, hsa-miR-6891-3p, hsa-miR-520a-5p, hsa-miR-544b, hsa-miR-3689b-3p, hsa-miR-181a-5p, hsa-miR-5688, hsa-miR-155-5p, hsa-miR-6778-5p, hsa-miR-216a-5p, hsa-miR-3191-5p, hsa-miR-765, hsa-miR-139-5p, hsa-miR-4796-3p, hsa-miR-1255b-5p, hsa-miR-663a, hsa-miR-7976, hsa-miR-4727-3p, hsa-miR-525-5p, hsa-miR-5001-3p, hsa-miR-630, hsa-miR-3678-3p,
hsa-miR-342-3p, hsa-miR-875-5p, hsa-miR-17-5p, hsa-miR-361-3p, hsa-miR-548j-3p, hsa-miR-3173-5p, hsa-miR-6847-5p, hsa-miR-92a-1-5p, hsa-miR-7106-5p, hsa-miR-1207-3p, hsa-miR-548c-3p, hsa-miR-6506-5p, hsa-miR-548k, hsa-miR-204-3p, hsa-miR-30a-3p, hsa-miR-8054, hsa-miR-4450, hsa-miR-4694-3p, hsa-miR-181d-5p, hsa-miR-3689a-3p, hsa-miR-203a-5p, hsa-miR-483-3p, hsa-miR-548av-5p, hsa-miR-1273h-5p, hsa-miR-142-3p,
hsa-miR-30e-3p, hsa-miR-4668-5p, hsa-miR-200a-5p, hsa-miR-3148, hsa-miR-30d-3p, hsa-miR-1260a, hsa-miR-6857-5p, hsa-miR-6764-3p, hsa-miR-4460, hsa-miR-3150a-3p, hsa-miR-200b-5p, hsa-miR-619-5p, hsa-miR-122b-5p, hsa-miR-4298, hsa-miR-3689c, hsa-miR-3156-3p, hsa-miR-30b-3p, hsa-miR-539-5p, hsa-miR-4682, hsa-miR-3179, hsa-miR-4301, hsa-miR-4251, hsa-miR-106b-5p, hsa-miR-6516-5p, hsa-miR-548ah-5p,
hsa-miR-519d-3p, hsa-miR-4324, hsa-miR-6890-3p, hsa-miR-1913, hsa-miR-224-3p, hsa-miR-20b-5p, hsa-miR-6845-3p, hsa-miR-495-3p, hsa-miR-548aq-3p, hsa-miR-324-3p, hsa-miR-873-5p, hsa-miR-5582-3p, hsa-miR-7106-3p, hsa-miR-6738-3p, hsa-miR-505-5p, hsa-miR-335-3p, hsa-miR-6805-5p, hsa-miR-93-5p, hsa-miR-181b-5p, hsa-miR-187-5p, hsa-miR-215-5p, hsa-miR-3192-5p, hsa-miR-193b-3p, hsa-miR-1260b, hsa-miR-105-5p,
hsa-miR-124-3p, hsa-miR-6780a-5p, hsa-miR-221-3p, hsa-miR-149-3p, hsa-miR-4446-5p, hsa-miR-153-5p, hsa-miR-548am-3p, hsa-miR-548ae-3p, hsa-miR-7154-5p, hsa-miR-548x-3p, hsa-miR-1255a, hsa-miR-4778-5p, hsa-miR-330-5p, hsa-miR-6134, hsa-miR-7853-5p, hsa-miR-526b-3p, hsa-miR-4255, hsa-miR-548aj-3p, hsa-miR-196a-5p, hsa-miR-3609, hsa-miR-188-3p, hsa-miR-144-3p, hsa-miR-16-1-3p, hsa-miR-335-5p, hsa-miR-181c-5p,
hsa-miR-4709-3p, hsa-miR-6851-5p, hsa-miR-34a-3p, hsa-miR-26b-5p, hsa-miR-6824-3p, hsa-miR-1302, hsa-miR-7-2-3p, hsa-miR-522-3p, hsa-miR-486-3p, hsa-miR-496, hsa-miR-1273h-3p, hsa-miR-302b-5p, hsa-miR-20a-5p, hsa-miR-186-5p, hsa-miR-1233-5p, hsa-miR-6799-3p, hsa-miR-320b, hsa-miR-6763-5p, hsa-miR-6785-5p, hsa-miR-8060, hsa-miR-4727-5p, hsa-miR-7-1-3p, hsa-miR-3144-3p, hsa-miR-1303, hsa-miR-6779-5p,
hsa-miR-21-5p, hsa-miR-2467-3p, hsa-miR-1284, hsa-miR-192-5p, hsa-miR-3121-3p, hsa-miR-6799-5p, hsa-miR-30a-5p

microRNA set: sequestering of metal ion (GO:0051238)
